Organism: Homo sapiens
Source: MSigDB 2026.2.Hs, Reactome pathways

Members (10):
APOA1, APOB, CD36, CD5L, HMGB1, PRDX1, S100A9, SAA1, SCARB1, SSC5D

Gene set: REACTOME_SCAVENGING_BY_CLASS_B_RECEPTORS
Scavenging by Class B Receptors
Exact source: R-HSA-3000471
